monoatomic cation transport
Caenorhabditis elegans, Gene Ontology annotations

The directed movement of a monoatomic cation, into, out of or within a cell, or between cells, by means of some agent such as a transporter or pore. Monatomic cations (also called simple cations) are positively charged ions consisting of exactly one atom.

Identifier: GO:0006812
Parent terms: is a monoatomic ion transport
Child terms with annotated genes: metal ion transport (323); monoatomic cation transmembrane transport (343)
Aspect: biological process
Further genes annotated only to more specific terms: 381
Evidence codes: IBA biological aspect of ancestor; IEA electronic annotation; ISS sequence or structural similarity

Genes annotated directly (2):
- unc-8 (Degenerin unc-8): involved in, ISS PMID:9010209
- gon-2 (LSDAT_euk domain-containing protein;Transient receptor potential channel): involved in, ISS PMID:11290424

Genes annotated directly: involved in, IEA (23):
- cdf-1 (Cation diffusion facilitator family protein 1;Zinc transporter 1)
- cdf-2 (Cation efflux protein cytoplasmic domain-containing protein)
- F41E7.2 (Cation/H+ exchanger transmembrane domain-containing protein)
- F56C9.3 (Cation efflux protein cytoplasmic domain-containing protein)
- K07G5.5 (Cation efflux protein cytoplasmic domain-containing protein)
- K07H8.2 (SLC41A/MgtE integral membrane domain-containing protein)
- nhx-1 (Sodium/hydrogen exchanger)
- nhx-2 (Na(+)/H(+) exchanger protein 2)
- nhx-3 (putative Na(+)/H(+) antiporter nhx-3)
- nhx-5 (Sodium/hydrogen exchanger)
- nhx-6 (Sodium/hydrogen exchanger)
- nhx-9 (putative Na(+)/H(+) antiporter nhx-9)
- pbo-4 (Na(+)/H(+) exchanger protein 7)
- PDB1.1 (Cation efflux protein cytoplasmic domain-containing protein)
- R02F11.3 (Cation efflux protein cytoplasmic domain-containing protein)
- slc-30A5 (Proton-coupled zinc antiporter SLC30A5)
- slc-30A9 (Proton-coupled zinc antiporter SLC30A9, mitochondrial)
- slc-9B.1 (Cation/H+ exchanger transmembrane domain-containing protein)
- slc-9B.2 (Cation/H+ exchanger transmembrane domain-containing protein)
- ttm-1 (Zinc transporter ttm-1)
- ZK1053.6 (SLC41A/MgtE integral membrane domain-containing protein)
- ZK185.2 (SLC41A/MgtE integral membrane domain-containing protein)
- ZK185.5 (Cation efflux protein cytoplasmic domain-containing protein)

Genes annotated directly: involved in, IBA (5):
ncx-10, ncx-6, ncx-7, ncx-8, ncx-9
